Nodular glomerulosclerosis
Homo sapiens, DisGeNET, curated associations

UMLS: C0017667
Class: Disease or Syndrome

Associated genes (41):
- ACE (angiotensin I converting enzyme): score 0.32; CTD; 4 papers
- VEGFA (vascular endothelial growth factor A): score 0.32; CTD; 1 papers
- AGT (angiotensinogen): score 0.31; CTD; 2 papers
- ALB (albumin): score 0.31; CTD; 1 papers
- FN1 (fibronectin 1): score 0.31; CTD; 1 papers
- NOS3 (nitric oxide synthase 3): score 0.31; CTD; 1 papers
- ACE2 (angiotensin converting enzyme 2): score 0.31; CTD; 1 papers
- AXL (AXL receptor tyrosine kinase): score 0.30; CTD; 1 papers
- CDKN1A (cyclin dependent kinase inhibitor 1A): score 0.30; CTD; 1 papers
- COL4A1 (collagen type IV alpha 1 chain): score 0.30; CTD; 2 papers
- GAS6 (growth arrest specific 6): score 0.30; CTD; 1 papers
- INS (insulin): score 0.30; CTD; 3 papers
- KDR (kinase insert domain receptor): score 0.30; CTD; 1 papers
- KLK1 (kallikrein 1): score 0.30; CTD; 1 papers
- LEPR (leptin receptor): score 0.30; CTD; 1 papers
- MDK (midkine): score 0.30; CTD; 1 papers
- NFE2L2 (NFE2 like bZIP transcription factor 2): score 0.30; CTD; 1 papers
- SERPINE1 (serpin family E member 1): score 0.30; CTD; 1 papers
- PON1 (paraoxonase 1): score 0.30; CTD; 1 papers
- PPARG (peroxisome proliferator activated receptor gamma): score 0.30; CTD; 1 papers
- PRKCE (protein kinase C epsilon): score 0.30; CTD; 1 papers
- RELA (RELA proto-oncogene, NF-kB subunit): score 0.30; CTD; 1 papers
- CCL2 (C-C motif chemokine ligand 2): score 0.30; CTD; 1 papers
- SOD2 (superoxide dismutase 2): score 0.30; CTD; 1 papers
- TGFB1 (transforming growth factor beta 1): score 0.30; CTD; 2 papers
- TGFBI (transforming growth factor beta induced): score 0.30; CTD; 1 papers
- TGFBR2 (transforming growth factor beta receptor 2): score 0.30; CTD; 1 papers
- TNFAIP1 (TNF alpha induced protein 1): score 0.30; CTD; 1 papers
- VDAC1 (voltage dependent anion channel 1): score 0.30; CTD; 1 papers
- VDAC2 (voltage dependent anion channel 2): score 0.30; CTD; 1 papers
- AOC3 (amine oxidase copper containing 3): score 0.30; CTD; 1 papers
- ADIPOQ (adiponectin, C1Q and collagen domain containing): score 0.30; CTD; 1 papers
- ELMO1 (engulfment and cell motility 1): score 0.30; CTD; 1 papers
- MFN2 (mitofusin 2): score 0.30; CTD; 1 papers
- TXNIP (thioredoxin interacting protein): score 0.30; CTD; 1 papers
- TINAG (tubulointerstitial nephritis antigen): score 0.30; CTD; 1 papers
- CNDP2 (carnosine dipeptidase 2): score 0.30; CTD; 1 papers
- ALPK1 (alpha kinase 1): score 0.30; CTD; 1 papers
- CNDP1 (carnosine dipeptidase 1): score 0.30; CTD; 3 papers
- DGKH (diacylglycerol kinase eta): score 0.30; CTD; 1 papers
- MIR145 (microRNA 145): score 0.30; CTD; 1 papers
